Disease: methylcobalamin deficiency type cblDv1
Species: Homo sapiens
Database: GenCC gene-disease validity submissions
Identifier: MONDO:0017683

Genes (1):
- MMADHC (metabolism of cobalamin associated D): supportive (autosomal recessive, Orphanet) PMID:18385497
